microRNA set: purine ribonucleoside monophosphate biosynthetic process (GO:0009168)
Species: Homo sapiens
Database: miEAA, GO Annotations indirect mature

microRNAs (104):
- hsa-miR-7977
- hsa-miR-4438
- hsa-miR-10b-5p
- hsa-miR-1304-3p
- hsa-miR-769-5p
- hsa-miR-1268a
- hsa-miR-4269
- hsa-miR-377-5p
- hsa-miR-27a-3p
- hsa-miR-3921
- hsa-miR-6516-5p
- hsa-miR-650
- hsa-miR-665
- hsa-miR-324-5p
- hsa-miR-4509
- hsa-miR-455-3p
- hsa-miR-2467-3p
- hsa-miR-4258
- hsa-miR-23a-3p
- hsa-miR-5586-5p
- hsa-miR-4257
- hsa-miR-125a-3p
- hsa-miR-155-5p
- hsa-miR-1292-3p
- hsa-miR-4251
- hsa-miR-7151-3p
- hsa-miR-3612
- hsa-miR-4695-5p
- hsa-miR-744-5p
- hsa-miR-6499-3p
- hsa-miR-18a-3p
- hsa-miR-4701-5p
- hsa-miR-519e-5p
- hsa-miR-365a-5p
- hsa-miR-8052
- hsa-miR-6722-5p
- hsa-miR-6888-3p
- hsa-miR-615-3p
- hsa-miR-4740-3p
- hsa-miR-588
- hsa-miR-4709-3p
- hsa-miR-6877-5p
- hsa-miR-3187-3p
- hsa-miR-4649-3p
- hsa-let-7e-5p
- hsa-miR-4716-5p
- hsa-miR-6808-5p
- hsa-miR-6089
- hsa-miR-4329
- hsa-miR-873-5p
- hsa-miR-6890-3p
- hsa-miR-3170
- hsa-miR-6720-5p
- hsa-miR-6511a-5p
- hsa-miR-6086
- hsa-miR-122-3p
- hsa-miR-548s
- hsa-miR-136-5p
- hsa-miR-302f
- hsa-miR-330-5p
- hsa-miR-320a-3p
- hsa-miR-6821-5p
- hsa-miR-6512-3p
- hsa-miR-5680
- hsa-miR-3120-5p
- hsa-miR-4714-5p
- hsa-miR-572
- hsa-miR-6840-3p
- hsa-miR-3199
- hsa-miR-4530
- hsa-miR-1268b
- hsa-miR-93-5p
- hsa-miR-383-3p
- hsa-miR-4267
- hsa-miR-4778-5p
- hsa-miR-6778-3p
- hsa-miR-1827
- hsa-miR-342-3p
- hsa-miR-10a-5p
- hsa-miR-6890-5p
- hsa-miR-4435
- hsa-miR-940
- hsa-miR-365b-5p
- hsa-miR-6761-5p
- hsa-miR-6781-5p
- hsa-miR-24-3p
- hsa-miR-4284
- hsa-miR-193b-5p
- hsa-miR-1910-3p
- hsa-miR-6855-5p
- hsa-miR-194-3p
- hsa-miR-197-3p
- hsa-miR-4781-3p
- hsa-miR-6893-5p
- hsa-miR-212-3p
- hsa-miR-515-5p
- hsa-miR-2276-3p
- hsa-miR-132-3p
- hsa-miR-338-3p
- hsa-miR-6715b-5p
- hsa-miR-4653-5p
- hsa-miR-484
- hsa-miR-5693
- hsa-miR-4743-3p
